DMRTB1 (DMRT like family B with proline rich C-terminal 1)
Homo sapiens, ChEA3 tissue library, hematopoietic

Content: genes co-expressed with the factor in samples of this tissue

Co-expressed genes (300):
GPR101, RP11-325M4.2, RP11-571E6.1, RP11-476M19.1, CH17-264B6.4, FAM204BP, CSAD, KLRC3, UGT1A8, CTD-2235C13.1, RP11-313P13.4, HMGB3P15, AC004911.2, AC005255.6, MAT2B, BOLL, SOCS5P1, TRAV7, CCDC182, FAM25C, GAPDHP17, DPRXP6, CTC-394G3.1, RP11-483E23.5, MREGP1,
RPL37P21, TOMM20P3, GARIN3P1, RP11-214J9.1, NMNAT1P2, RP11-313I2.10, DEFB136, KRTAP4-9, WFDC6, OR1AA1P, RPS26P49, OR7E102P, SRD5A1P1, POLB, AP000445.2, RP11-265D19.7, ANO3, FLYWCH1P1, JAKMIP1, FAM25BP, PRAMEF35P, OR6C2, C2orf69P2, AMTN, RP11-537H15.4,
ACADSB, KLHL7, RP11-369K17.2, SLC15A1, RP11-647P12.2, RP11-85D18.1, MYRFL, OR1E1, RPL12P41, PTH, RP11-529A4.10, ZNF736P4Y, CBR4, RBMY3AP, SHF, RP13-177J6.4, RP11-757C15.4, RBMY1F, RP1-49C23.1, RP11-291O7.1, DEFB107B, RP11-411B10.5, SKP1P3, DEFB107A, FDCSP,
TRIM43, PRDM6, RP11-321E2.8, RP11-1082I11.2, ERICH5, GAB2, TGFBR3, UVSSA, ZYG11B, OR3A3, NFATC2, ADHFE1, OFD1P12Y, PAX1, ATG14, OR52E2, PTP4A1P1, OR7E25P, RP11-123G9.1, RP11-446H18.1, RPL7AP69, RP11-267J23.4, DPPA5P4, RP5-981L23.2, PMS2CL,
LMO7DN, NCOA4, CFAP298, LRRC28, PCED1CP, RARS1, ZNF767P, CRYZP2, RP11-702F3.2, USP9YP4, ANKRD20A17P, FTLP19, TRAC, KRT18P28, RP11-429O2.1, PMS2P6, DAW1, OFD1P18Y, LRAT, RP11-255A11.4, CTD-2315A10.1, ANKRD18DP, RP11-546B8.6, OR4C11, AP003419.11,
MARK2P11, BP-2189O9.2, AC007677.2, NUDT19P3, CST13P, C1orf52, ANKRD20A3P, RTKN2, OR6C3, RP11-163O19.11, ADIPOQ, SLC25A3P1, PILRB, VSTM2B, RP11-40B20.1, IZUMO2, RP11-113K21.3, FAH, TACR2, CCDC60, SMAGP, CD3D, ANKRD20A8P, TJP1, NPM1P36,
RP11-744O11.2, RP11-385M4.3, OR5BH1P, HUNK, GDA, TRGC2, FAM13C, TDRD7, ENPP6, KRT18P25, SAR1A, AC098826.5, OR2S2, CD84, GSTA5, OR4A40P, RGSL1, SMIM23, AC007322.1, FBXW12, OR14I1, CTD-2114J12.1, ZFR2, IAPP, POLR3H,
STAP1, OR1G1, DDX59, TNFRSF14, SOX1, RP6-166C19.14, PLA2G10, NKPD1, SECISBP2L, SLIT3, OR10Y1P, TRIP4, RP11-402P6.13, RNF103-CHMP3, LSM3P2, OR7A5, ZC3H18, UBQLN1, CCL16, ASPA, HMGB1P48, RP3-422G23.4, PSPN, RPL13AP17, AF011889.5,
RP11-510P12.1, MAN2B2, SGCE, FEZ1, RP11-484L7.2, POLD4, OR2A12, RFC3P1, LRRTM4, RP11-166J5.1, AHCYP4, MRM3, RP5-1063M23.3, PMS2P10, CRTAM, ABCB11, TRPM3, FCHSD1, TAF9BP2, PPIAP32, RP1-142O9.2, CTB-10G5.1, CCDC144BP, ARL6IP1P2, CYB5R2,
CD8B, AC244489.1, MTCL2, PRAMEF20, GPHRB, PAPOLG, WDR97, SPEN, AC005041.11, TPK1, AC009474.1, CLCN5, TRAPPC3L, KRT89P, AK1, USP33, SGCA, AC079112.1, SPNS1, NPIPA8, PRAMEF30P, RPL6P21, NHERF2, RND2, SLC25A1P1,
ZDHHC19, PARP15, PANO1, RASGRF2, AKR1C4, ACTP1, FGF2, ARIH2P1, KCNH5, SLC2A11, FAM194C, HSD17B1, UBTFL1, TBCAP3, SEC11B, TAF4, ATP5F1AP10, CENPUP2, H2BW1, ST8SIA5, RP11-755J8.1, PRPF40A, CTSL3P, ELAVL2, AC008686.1,
MAN2A1, VSTM5, ASB4, GEMIN6, RPL17P1, RP4-792G4.3, COL6A4P1, KLRC2, CP, SEPTIN14, CCDC116, SHBG, CLRN1, CPSF6, CRAT, MGRN1, NXNL1, OTUD4P1, RP11-586D19.1, PMS2P11, AC027612.4, RPL35P9, SHANK1, ALDH8A1, AMER3
